Organism: Homo sapiens
Source: miEAA, NPInter mature

microRNAs (4):
- hsa-miR-324-3p
- hsa-miR-362-5p
- hsa-miR-367-3p
- hsa-miR-500b-5p

microRNA set: RP11-138P22.1
